Organism: Mus musculus
Source: singleCellBase
Tissue: Testicle

Markers, PMID 29695820 (1):
Tex19.2

Markers, PMID 30890697 (1):
- Cldn11 (claudin 11)

Markers, PMID 31582414 (1):
- Wt1 (WT1 transcription factor)

Cell type: Sertoli cells, Testicle
Papers: Characterization of germ cell differentiation in the male Mouse through single-cell RNA sequencing | Staged developmental mapping and X chromosome transcriptional dynamics during Mouse spermatogenesis | CDK2 kinase activity is a regulator of male germ cell fate
